# negative regulation of pre-miRNA processing

Organism: Homo sapiens
Source: Gene Ontology annotations
Aspect: biological process
Evidence codes: IBA biological aspect of ancestor; IDA direct assay; IEA electronic annotation

Any process that stops, prevents or reduces the frequency, rate or extent of pre-microRNA processing.

Genes annotated directly (4):
- BCDIN3D (BCDIN3 domain containing RNA methyltransferase): involved in, IDA PMID:23063121; IBA
- HOXB-AS3 (HOXB cluster antisense RNA 3): involved in, IDA PMID:28985503
- LIN28A (lin-28 RNA binding posttranscriptional regulator A): involved in, IDA PMID:21247876; IEA
- LIN28B (lin-28 RNA binding posttranscriptional regulator B): involved in, IDA PMID:18951094; IEA

Identifier: GO:2000632
Synonyms: negative regulation of miRNA maturation; negative regulation of pre-microRNA processing
Parent terms: is a negative regulation of miRNA processing; is a regulation of pre-miRNA processing
Regulates: negatively regulates pre-miRNA processing
